heme B transmembrane transporter activity
Rattus norvegicus, Gene Ontology annotations

Enables the transfer of heme B from one side of a membrane to the other.

Identifier: GO:0170003
Parent terms: is a heme transmembrane transporter activity
Aspect: molecular function
Evidence codes: ISO sequence orthology

Genes annotated directly (1):
- Flvcr1 (FLVCR choline and heme transporter 1): enables, ISO
